Integrin alpha5-beta1 complex
Homo sapiens, Enrichr library Jensen COMPARTMENTS

Set type: proteins located in a subcellular compartment
Resource: http://compartments.jensenlab.org/

Genes (154):
ACAN ADAM15 ADAM33 AKT1 ALB ANPEP ARHGAP35 ARHGAP5 ARMCX1 CCL2 CCL3 CCL4 CCL4L1 CCL5 CCN2 CD19 CD2 CD209 CD33 CD34 CD38 CD4 CD44 CD47 CD58
CD8A CD9 CDC42 CDH1 CEACAM6 COL18A1 CR2 CRTAC1 CSF2 CSF3 CXCL12 CXCL8 CXCR4 DDX41 EFNB1 EGF EGFR EPHA1 EPHB1 EPHB6 FCGR3A FCGR3B FGF2 FLT3 FOS
GIN1 GPR17 HACD1 HBA1 HOXD3 HRAS IBSP ICAM1 ICAM2 ICAM3 IGBP1 IGF1 IGFBP1 IGFBP2 IL11 IL1A IL1B IL1R1 IL2 IL3 IL4 IL6 IL6R ILK ITGA1
ITGA2 ITGA2B ITGA3 ITGA4 ITGA5 ITGA6 ITGAL ITGAM ITGAV ITGAX ITGB1 ITGB1BP1 ITGB2 ITGB3 IVL JUN KCNIP4 KDR KIT KITLG LAMA1 LBX1 LIF MAP2K1 MAP2K7
MAPK3 MGAT5 MIIP MMAB MME MMP13 MMP2 MMP3 MMP9 MPC1 MUCL3 MYOM2 NCAM1 NISCH NMRK2 PLAU PLAUR PSMA7 PTGER3 PTK2 PTPRC PTPRCAP PXN RAB11FIP1 RAB21
RAB25 RALGDS RHOA RRAS RTL4 RTL5 RTN4R SDC2 SDC4 SELE SELL SELP SPN SPP1 SRC TGFB1 THPO TNC TNF TNFSF15 TNS1 TRNAU1AP TSPAN1 TUBB4A VCAM1
VCL VEGFA VTN WNT9A
